Organism: Homo sapiens
Source: ChEA3 tissue library, muscle
Content: genes co-expressed with the factor in samples of this tissue

Co-expressed genes (300):
FEZF2, SP8, NOVA2, ZFHX3, POU3F3, RP11-390P2.2, AC005682.6, RP11-768G7.1, AC004945.1, POU3F2, CTD-2269E23.3, RP11-42L13.2, HS3ST4, NPTX1, RP11-98E6.1, GSG1L, GALNT6, STUM, VDAC2P1, CHCHD4P5, PYDC2, RP11-586K12.5, PRKG2, CST2, RP11-420B22.2,
GTF3AP1, RP11-307I2.1, AKR1E2, XXBAC-BPG246D15.9, ANKRD30BL, ATP6V1A, AC007279.2, H4C2, AHNAK2, ZNF8-ERVK3-1, TLN1, RP11-12A20.13, GLUD1, SLC26A1, H2BC10, GAPDHP55, PAMR1, SLC4A7, AC007312.3, RP11-299A16.1, FJX1, CLTC, RP11-266I3.7, PLEC, LOXL3,
RP11-861L17.2, SLC9A7, GOLGA3, RP11-402L5.2, RP11-395C17.1, PATE3, SNX25, SDHCP1, SEC23A, MTMR4, RP11-384A12.1, DYNC1H1, ESYT1, CTBP2P8, KLHL36, RP11-293A21.2, RAF1P1, RP11-451H23.1, RP11-541M12.3, CARNMT1, KLHL11, WDR36, FBN1, FRRS1, TMPRSS11CP,
ERLN, HLA-Z, PPP1R3G, RP11-809N8.6, NBAS, SOCS5, HPS3, AXL, CTD-2375G15.1, NUTF2P5, SLC2A13, IFNE, DYNC2H1, H2AC20, PCDH18, STT3B, XYLT2, TIMM9P1, NRP1, ACER2, FLNA, H2AC19, PRELID2, RP11-478C1.8, CEACAMP8,
HDLBP, C2CD2, MICG, H4C4, NALCN, CHCHD3P2, PSD3, LMNA, RP11-293K19.1, SNRPCP4, TMPRSS11GP, RPS20P15, LRP11, RP11-439M15.1, DNM1P47, HHIPL1, MRPL57P8, RP11-317B17.4, BMAL2, SSX2IP, RP11-474D14.2, AC006538.4, AC006195.2, RP11-235P11.1, SURF4,
NOTCH2, HERC2P11, CPD, RP11-467J12.3, SLC39A9, GALNT5, UGGT1, OR6A2, DOCK5, H2AC14, EDEM3, BACH1, RP11-12A20.4, SLC39A11, RP11-491H9.3, PDGFRA, SUCNR1, COPA, TMX2P1, COL6A3, CTRB1, H2AC6, ZSCAN20, BLID, TINAGL1,
TRHDE, IGF2R, PFKL, EIF1AXP2, EMC1, PIGN, MTCL3, MANBA, NTN3, SHC3, EIF2AK4, TM7SF3, GNRHR, LTBP1, SKOR2, WDFY1, TBC1D19, RP11-432B6.1, PDE7B, RP6-191P20.3, PCNAP1, IFNA1, RP4-756H11.4, UBA6, ENPP7P12,
TRPV2, FOCAD, LAMA4, RP1-34B20.21, PTK2, OR2D3, RBBP4P6, RAB3GAP2, RP11-17P16.2, TRPC4, AC109631.1, DGKQ, DPYSL2, DOCK7, TMED7, RTEL1P1, ANKIB1, SKIC3, FASN, LAMC1, SIGLEC29P, CTRB2, TXNDC5, UBE2CP3, SEL1L3,
RP11-192M23.1, FCF1P10, LENG9, H4C1, RXFP4, PDE5A, MVP, CYFIP1, VPS16, RAB8B, ADAMTS18, ATG7, ITGA2, POMK, RP11-1G11.2, SLC25A39P1, U51561.1, RP11-331F4.4, ATP7A, RAP2B, CDY4P, P3H3, ARRDC3, ATL3, SNX14,
H4C8, DSE, TRBV7-5, IFNWP19, PRKDC, GS1-164F24.1, DNAJC13, DPYD, VPS18, RP11-90O23.1, LRP1, CH17-8C20.4, THBS2, RP11-384B12.2, SPRED1, THSD4, EXT2, RP11-28O3.1, MAGT1, AC090094.1, CLPS, ERLIN2, ACTL10, TMPRSS11D, CUL9,
ZMYM1, ATP8B1, RP11-406H23.5, HGF, H2AC21, ZNF175, H1-5, POU5F1P5, MECOM, RPS26P5, SGPP1, ASCC3, CTD-2566J3.2, BTBD10, LRP5, TMED2, TRIM2, PTP4A1P3, TEKTIP1, RPN1, H2AC15, TVP23CP1, CRIM1, RP11-532F6.2, AC140725.8,
SKIC2, ATM, RP13-26D14.2, ALDH18A1, H3C8, CSPG4, ZNF805, RP1-19N1.1, ITPRID2, ACSL4, RP11-208G20.3, ITGB8, ITGB3, DSEL, H2BC13, COPB1, ADAMTS6, FES, WDR11, RP11-34H11.3, H1-1, AC005105.2, RP11-780M14.1, LOXL2, ZDHHC20

Transcription factor: FOXB2 (forkhead box B2)
